Organism: Xenopus laevis
Source: Gene Ontology annotations
Aspect: biological process
Evidence codes: IEA electronic annotation; ISS sequence or structural similarity

Genes annotated directly (4):
- cblb.S (Cbl proto-oncogene B, E3 ubiquitin protein ligase S homeolog): acts upstream of or within, ISS
- pag1.L (phosphoprotein membrane anchor with glycosphingolipid microdomains 1 L homeolog): acts upstream of or within, IEA
- cblb.L (Cbl proto-oncogene B, E3 ubiquitin protein ligase L homeolog): acts upstream of or within, ISS
- pag1.S (phosphoprotein membrane anchor with glycosphingolipid microdomains 1 S homeolog): acts upstream of or within, IEA

Further genes annotated to more specific terms (1):
- vsig4.L (V-set and immunoglobulin domain containing 4 L homeolog)

GO term: negative regulation of T cell activation
Any process that stops, prevents, or reduces the frequency, rate or extent of T cell activation.
Identifier: GO:0050868
Synonyms: down regulation of T cell activation; down-regulation of T cell activation; downregulation of T cell activation; negative regulation of T lymphocyte activation; negative regulation of T-cell activation; negative regulation of T-lymphocyte activation
Parent terms: is a regulation of T cell activation; is a negative regulation of lymphocyte activation; is a negative regulation of leukocyte cell-cell adhesion
Regulates: negatively regulates T cell activation
Child terms with annotated genes: negative regulation of T cell proliferation (1)
